Organism: Caenorhabditis elegans
Source: Alliance of Genome Resources disease annotations
Evidence codes: IEA electronic annotation

Associated genes (45):
- ltah-1.1 (Aminopeptidase ltah-1.1): marker via orthology, IEA based on Lta4h (Rno)
- cyd-1 (G1/S-specific cyclin-D): implicated via orthology, IEA based on CCND1 (Hsa)
- gst-25 (Glutathione S-transferase): implicated via orthology, IEA based on GSTP1 (Hsa)
- bcmo-2 (Beta,beta-carotene 9',10'-oxygenase): marker via orthology, IEA based on RPE65 (Hsa)
- bcmo-1 (Beta,beta-carotene 9',10'-oxygenase): marker via orthology, IEA based on RPE65 (Hsa)
- nhr-48 (Nuclear hormone receptor family member nhr-48;Nuclear receptor domain-containing protein): implicated via orthology, IEA based on VDR (Hsa)
- F32A5.8 (DeHydrogenases, Short chain): implicated via orthology, IEA based on WWOX (Hsa)
- dhs-8 (SDR family NAD(P)-dependent oxidoreductase): implicated via orthology, IEA based on WWOX (Hsa)
- lsy-13 (ING family member lsy-13): implicated via orthology, IEA based on YNG2 (Sce)
- cku-70 (Ku domain-containing protein): marker via orthology, IEA based on XRCC6 (Hsa)
- Y45G12C.3 (GST N-terminal domain-containing protein): implicated via orthology, IEA based on GSTP1 (Hsa)
- F35B3.7 (Leucine-rich repeat-containing protein): implicated via orthology, IEA based on LZTS1 (Hsa)
- zmp-5 (Peptidase metallopeptidase domain-containing protein): marker via orthology, IEA based on MMP2 (Hsa)
- ltah-1.2 (Peptidase M1 leukotriene A4 hydrolase/aminopeptidase C-terminal domain-containing protein): marker via orthology, IEA based on Lta4h (Rno)
- daf-12 (Nuclear hormone receptor HR3;Nuclear hormone receptor family member daf-12): implicated via orthology, IEA based on VDR (Hsa)
- mthf-1 (putative methylenetetrahydrofolate reductase (NADPH)): implicated via orthology, IEA based on MTHFR (Hsa)
- egrh-1 (Early growth response factor homolog 1): marker via orthology, IEA based on EGR1 (Hsa)
- gst-1 (Glutathione S-transferase P): implicated via orthology, IEA based on GSTP1 (Hsa)
- ing-3 (Inhibitor of growth protein): implicated via orthology, IEA based on ING1 (Hsa)
- sox-2 (HMG box domain-containing protein;Transcription factor sox-2): marker via orthology, IEA based on SOX2 (Hsa)
- gst-10 (Glutathione S-transferase P 10;glutathione transferase): implicated via orthology, IEA based on GSTP1 (Hsa)
- cki-2 (Cyclin-dependent kinase inhibitor domain-containing protein): marker via orthology, IEA based on CDKN1A (Hsa)
- let-756 (Protein let-756): marker via orthology, IEA based on FGF7 (Hsa)
- egrh-2 (C2H2-type domain-containing protein): marker via orthology, IEA based on EGR1 (Hsa)
- E04F6.15 (DeHydrogenases, Short chain): implicated via orthology, IEA based on WWOX (Hsa)
- cku-80 (ATP-dependent DNA helicase II subunit 2;Ku C-terminal domain-containing protein;Ku_PK_bind domain-containing protein): marker via orthology, IEA based on XRCC5 (Hsa)
- set-16 (PHD-type domain-containing protein): implicated via orthology, IEA based on KMT2C (Hsa)
- let-60 (Ras protein let-60): implicated via orthology, IEA based on HRAS (Hsa)
- K03B8.6 (uncharacterized protein): marker via orthology, IEA based on MMP9 (Hsa)
- pik-1 (Pelle-like serine/threonine-protein kinase pik-1): implicated via orthology, IEA based on IRAK1 (Hsa)
- DC2.5 (DeHydrogenases, Short chain): implicated via orthology, IEA based on WWOX (Hsa)
- dhs-7 (NAD(P)-binding protein): implicated via orthology, IEA based on WWOX (Hsa)
- ced-9 (Apoptosis regulator ced-9): marker via orthology, IEA based on Bcl2 (Rno)
- cye-1 (G1/S-specific cyclin-E): marker via orthology, IEA based on CCNE1 (Hsa)
- gst-23 (Glutathione S-transferase): implicated via orthology, IEA based on GSTP1 (Hsa)
- gst-41 (glutathione transferase): implicated via orthology, IEA based on GSTP1 (Hsa)
- F56A4.3 (GST N-terminal domain-containing protein): implicated via orthology, IEA based on GSTP1 (Hsa)
- lip-1 (Dual specificity protein phosphatase lip-1): marker via orthology, IEA based on DUSP1 (Hsa)
- nex-3 (Annexin): marker via orthology, IEA based on ANXA1 (Hsa)
- F56A4.4 (GST N-terminal domain-containing protein): implicated via orthology, IEA based on GSTP1 (Hsa)
- egl-15 (Myoblast growth factor receptor egl-15;receptor protein-tyrosine kinase): marker via orthology, IEA based on FGFR2 (Hsa)
- K10H10.6 (Ketoreductase domain-containing protein): implicated via orthology, IEA based on WWOX (Hsa)
- sta-1 (Signal transducer and activator of transcription 1): implicated via orthology, IEA based on STAT3 (Hsa)
- ndk-1 (Nucleoside diphosphate kinase): marker via orthology, IEA based on NME1 (Hsa)
- manf-1 (Mesencephalic astrocyte-derived neurotrophic factor homolog): implicated via orthology, IEA based on MANF (Hsa)

Further genes annotated to more specific terms (256):
fnci-1 src-1 timp-1 dog-1 cdc-25.1 his-43 set-9 rsp-3 his-33 kin-24 his-12 ercc-1 cyp-33E1 akt-1 ZK697.8 cyp-35C1 F55F8.7 met-1 cdc-73 his-53 srp-2 cyp-14A5 cdc-25.2 tsp-5 ctl-1
cyp-33C6 acr-7 ceh-2 cyp-23A1 Y116A8C.24 mlh-1 bir-2 F15E6.6 his-21 atm-1 acr-19 cyp-35B1 alh-2 rnt-1 cyp-35A3 F38H4.4 sek-6 xdh-1 ptc-3 ceh-60 atgp-1 cec-1 acr-8 cyp-36A1 kin-14
gad-3 cnt-2 jmjd-2 hmp-2 vha-11 spe-54 T06C10.3 frm-1 his-47 scc-1 acr-10 psr-1 cyp-34A5 efn-4 gpd-4 gpd-2 sma-2 his-16 daf-1 acr-15 cyp-14A3 C46H11.3 idh-2 mkk-4 his-57
brc-1 prdx-2 M176.9 cyp-34A2 dep-1 cyp-35B3 trt-1 kin-32 pcaf-1 cyp-33B1 srp-8 dpf-2 gpd-1 cdc-25.3 ifd-2 F59F5.3 ceh-20 utx-1 swsn-7 crt-1 ced-3 F11E6.8 cyp-33D1 cyp-14A2 nfm-1
gsk-3 xpc-1 his-3 haf-8 C35E7.10 cyc-2.1 gpx-4 ssu-1 cyp-33A1 aat-1 pole-1 vab-2 cyp-35A5 his-61 plc-3 mes-2 src-2 rsp-4 din-1 akt-2 acr-9 cri-2 cyp-34A1 F59A3.8 chaf-2
rbr-2 unc-40 T13H5.8 his-30 haf-7 vab-1 daf-18 efn-2 dbl-1 atgp-2 F57B9.8 acr-16 ctl-3 acr-25 cyp-35D1 cyp-33C5 cyp-34A10 cyp-33C1 arx-7 abl-1 daf-4 cdc-25.4 cyp-33C4 ddr-2 skpt-1
fubl-1 his-7 sli-1 F53H4.6 ZC581.7 ceh-40 msh-2 Y43C5B.2 ctl-2 cyp-33C9 ddx-17 aat-3 rict-1 ceh-31 cyp-33C11 jac-1 jun-1 ftt-2 acr-11 his-19 cyp-34A7 set-28 his-51 dach-1 adr-2
gpx-3 cyc-2.2 par-5 tsp-8 ZK622.1 ceh-30 R09H10.3 cdh-4 adah-1 cav-1 acr-14 fubl-4 kin-5 fubl-3 pbs-1 C18H7.4 alh-1 T21G5.1 cyp-33D3 jmjd-3.2 efn-3 fubl-2 frk-1 gap-2 bir-1
cdk-4 odc-1 set-11 kin-26 efl-1 cyp-35A1 his-68 pha-4 dpf-1 F23C8.7 eat-2 sma-6 cyp-35A4 cyp-35A2 cyp-34A6 lam-2 unc-63 gpx-5 his-35 let-23 unc-38 idh-1 glt-4 tcab-1 R05H5.4
C55C3.4 his-65 pes-1 F46H5.4 cyp-33C2 cyp-34A8 arx-3 cyp-33C12 cah-5 csp-3 csb-1 coh-1 xnp-1 cyp-33C7 C25A8.5 svh-5 cyp-33E2 cyp-33C8 acr-3 cyp-44A1 gpd-3 ptc-1 aat-2 cyp-34A9 exc-14
T25B9.4 lin-44 cyp-33C3 agt-1 cyp-35B2 xpo-1

Disease: squamous cell carcinoma
A carcinoma that derives from squamous epithelial cells.
Identifier: DOID:1749
Synonyms: epidermoid carcinoma; malignant squamous cell tumor; planocellular carcinoma; SCC; squamous carcinoma; squamous carcinomas
Parent terms: is a carcinoma; is a squamous cell neoplasm
Child terms with annotated genes: pharynx squamous cell carcinoma (2); malignant mesothelioma (25); vulva squamous cell carcinoma (6); laryngeal squamous cell carcinoma (18); skin squamous cell carcinoma (5); bladder squamous cell carcinoma (1); cervical squamous cell carcinoma (10); esophagus squamous cell carcinoma (124); lung squamous cell carcinoma (53); adenosquamous carcinoma (2); head and neck squamous cell carcinoma (75); basaloid squamous cell carcinoma (2); maxillary sinus squamous cell carcinoma (1); Aerodigestive Tract Squamous Cell Carcinoma (221)
